Organism: Homo sapiens
Source: Harmonizome dataset GO Molecular Function Annotations 2015
Set type: molecular function

Genes (25):
- HDAC3 (histone deacetylase 3)
- HDAC7 (histone deacetylase 7)
- HDAC6 (histone deacetylase 6)
- MTA2 (metastasis associated 1 family member 2)
- SIRT3 (sirtuin 3)
- HDAC9 (histone deacetylase 9)
- HDAC8 (histone deacetylase 8)
- SIRT2 (sirtuin 2)
- HDAC5 (histone deacetylase 5)
- SIRT6 (sirtuin 6)
- NACC2 (NACC family member 2)
- SIRT1 (sirtuin 1)
- BRMS1L (BRMS1 like transcriptional repressor)
- SIRT7 (sirtuin 7)
- BRMS1 (BRMS1 transcriptional repressor and anoikis regulator)
- SIN3B (SIN3 transcription regulator family member B)
- HDAC2 (histone deacetylase 2)
- SALL1 (spalt like transcription factor 1)
- HDAC11 (histone deacetylase 11)
- SUDS3 (SIN3A corepressor complex component SDS3)
- ATXN3L (ataxin 3 like)
- SIN3A (SIN3 transcription regulator family member A)
- HDAC10 (histone deacetylase 10)
- HDAC1 (histone deacetylase 1)
- HDAC4 (histone deacetylase 4)

Gene list: histone deacetylase activity
Catalysis of the reaction: histone N6-acetyl-L-lysine + H2O = histone L-lysine + acetate. This reaction represents the removal of an acetyl group from a histone, a class of proteins complexed to DNA in chromatin and chromosomes. (Gene Ontology, GO_0004407)
Link: http://amigo.geneontology.org/amigo/term/GO:0004407
